EED (embryonic ectoderm development)
Homo sapiens, ChIP-Atlas target genes

Method: ChIP-seq peaks within 1 kb of the transcription start site, averaged over public experiments; at most 1,000 genes are listed

Genes ranked by mean peak score (1000):
NPAS4, GAGE7, GAGE6, GAGE5, GAGE4, GAGE12I, GAGE12F, GAGE12B, IQSEC3, XKR7, MTRNR2L2, INSM2, MTRNR2L8, POTEH, CDC50A, FANK1, HTR5A, CCDC107, GAGE2C, GAGE2B, GAGE2A, CENPM, PSPH, CCT6A, BIRC2,
PA2G4, NBPF1, CHGB, DCAF10, CPLX2, RAB37, SYPL1, POLR3E, NSUN6, SHTN1, TMEM229B, ARL5B, PARP2, WDR74, MX2, CRKL, POLK, CERT1, ATAD2B, LMNA, HECTD1, ABCB4, HMBOX1, CELSR3, ZNF524,
FIZ1, MEF2C, RAB4B, SEC62, SLC2A5, GCA, STX16, RASGRF1, ERCC6L2, PDXDC1, MSL2, DPY19L4, HERC6, E2F6, HERC1, ACYP2, KSR1, DENND2D, INKA2, CYP51A1, NIBAN3, INTS9, SLC39A13, TJP2, TPR,
ODR4, KRTAP4-6, DDX20, LEMD3, SPAG9, RAD54L2, CCNL1, RIMOC1, BPHL, KDM3A, ARHGAP39, NTSR2, ZC3H12C, INTS12, GSTCD, DUX4, ALCAM, ERN1, RGPD2, RIC8B, IKZF3, FRA10AC1, EPM2A, AFF3, USP38,
CHMP5, BAG1, PEX3, DENND4A, ADAT2, ZNF595, CCDC88A, ATAD2, PEA15, THOC3, TBC1D30, CTSZ, SCAMP1, EMSY, NBN, MTF2, SMNDC1, KRTAP2-1, BIRC3, MRPL21, IGHMBP2, GCFC2, ATP5MC1, ANKRD18B, ARHGEF12,
DTD2, CA13, IL17RD, RANBP3, STX18, APPBP2, SMARCC1, MEX3C, BCAT1, CTNNB1, LYRM1, DCUN1D3, ZNF843, ESR1, ZEB1, SYTL3, BANK1, NSFL1C, USP30, COPS7B, SMG1, PON2, NFKBIZ, PARVB, PLEKHG1,
HERC3, DDX18, GPR137, ZBTB17, DYRK3, FBXO4, FANCL, LRP12, HLA-DMA, TSEN15, POLI, HMGB1, NCF4, FBXO33, ASNS, RALGAPB, ANKRD36, HIBCH, MTX2, TP53RK, CAB39, NOTCH2NLA, SLC25A32, MTR, DCAF13,
BHLHE40, EIF2AK3, PPP2CB, ITPRID2, NIBAN1, PCNA, DOCK10, PYURF, PIGY, HNRNPUL1, SYK, KRTAP2-4, SLC9B1, TTC28, LRRC43, TTC21B, HDAC2, TOB1, GNS, GLDC, NUF2, AGPS, AGFG1, ZFP64, DHRS4,
C5orf15, DCP1A, SPATA6L, HNRNPF, HNF1B, EIF4ENIF1, PGRMC2, MED23, SLC37A2, EMC4, TRIM44, SFT2D3, PSMA1, SLC30A5, BARHL1, MGAT5, NFKBIA, UBR7, GON7, LZTFL1, IQUB, ATP2C1, MAT2A, RGPD6, PHF3,
CRLS1, ARHGAP5, ZNF318, RASA1, DARS1, ATP5F1E, STX11, ASF1A, EIF4A3, MYLIP, SRRM3, AGK, TIGD1, EIF4E2, POMP, ITGB1, FRS2, ZKSCAN2, PLPP6, HNRNPA1, CBX5, STRN3, CNPY3, AP4S1, ITGAV,
MKRN2, DR1, DAB1, MAP3K3, CFLAR, SULT6B1, CEBPZOS, TACO1, CD36, CTNNAL1, CCNI, UBE2D3, FAM3C, RFFL, XRN2, IFIH1, GCNT1, ASXL1, RTP4, PMS2, AIMP2, SLC35A3, RTN4, MTMR14, CBLL1,
FH, PSMD3, KANSL1, CMPK2, RGPD8, RGPD5, GORASP2, B3GALNT2, REPS1, POTEB, SYNCRIP, TMEM106B, CCL4L2, CCL4, OMA1, GMCL1, STEAP2, ICE2, PTK2B, RB1, FAM227B, DTWD1, ABI2, PDE4DIP, WDFY2,
MAN2C1, GAGE12G, GAGE12E, GAGE12D, GAGE12C, SOD2, MARCHF7, DDX1, SLC39A8, GATM, SLC35F5, NSMCE3, VRK2, SLC7A6OS, PRMT7, WTAP, ZNF148, STAT3, GBE1, DYNLT2, ERMARD, GALNT3, TRIM4, SNAP25, NUP153,
DST, CCDC91, GAGE12H, CNTRL, C5, METTL9, AHR, TBPL1, L1CAM, SEC14L1, TYROBP, USP40, NUDT4, HNRNPH1, ZNF398, NOTCH2NLC, USP53, CGAS, DYNLRB1, OPA1, TOP3B, SSH2, INPP5F, CAAP1, UBFD1,
EARS2, STX7, GATAD1, SCN11A, JMJD1C, RPS7, OTUD7B, HERPUD1, CNOT2, TMEM237, MAP3K7CL, SAV1, FAM177A1, DHRS4L2, CCDC146, SMARCD2, UNC80, IFNAR1, EIF2AK4, USF1, UBN2, MALT1, TACC1, HEATR5A, SMARCA5,
KIAA1958, HSDL2-AS1, TRIM35, NREP, EVI5, DENND1B, HERC5, C5orf63, CDC14C, RGS3, CASP3, SAMHD1, PLEKHA1, FNTA, ESR2, NCOA7, HDDC2, NOPCHAP1, SESN1, CREM, ZNF326, GEMIN7, DDR2, WASHC4, VAMP5,
ACOX3, KIF3B, CDK5RAP1, ACTR3C, GOPC, RMDN2, ABCC6, RMND5A, PDE1C, MXD1, GMDS, FAN1, ANXA4, ITSN2, SELENOI, RNF19A, PRDM10, ADGRF3, MARCHF5, CPEB3, TDRD7, SLC24A1, MNS1, INTS14, SS18,
RNF6, PIKFYVE, DENND2B, VPS54, REL, PRKG2, PLEKHM3, IL6ST, MAPK1IP1L, PTPN4, PTDSS1, MTERF3, RGL1, RABGEF1, MTRR, FASTKD3, OAS3, C1QBP, THBS4, SCYL2, DEPDC4, LRP2BP, ANKRD37, FAM241A, PTK2,
LEPR, RGPD1, TYW3, FOCAD, DNAJC25-GNG10, DNAJC25, CRYZ, WASL, SRPRB, PCYT1A, MTHFD1L, LONP2, ACSL3, ABCC11, PLCL1, TRIP12, OSBPL1A, GRK3, FBXO36, EID2, TARS3, SMAD2, INTS13, FGFR1OP2, WNT2B,
GTF2A2, CCL3, FAM228B, CCN2, TRMT44, RASA2, TPMT, KDM1B, IFT38, SLC15A3, MRPL40, HIRA, PABIR1, PIP4K2B, LIMS1, USP1, PPP3R1, POM121, LRP10, ACTR3, H3C15, H3C14, BICD1, TP53I3, TMBIM4,
SPATA4, ZNF501, SLC35B2, RIF1, PIP4P1, HINT3, DMTF1, MRPS30, DNAJC3, CDC14B, NCF2, P2RY6, NANP, ANKRD36C, H4C15, H4C14, ZNF337, TRAPPC8, KIFBP, TRAF6, RAG1, CCDC92B, AP3S1, PTPN20, KANSL3,
GTF2H2C_2, TRMT11, SGPP2, SBNO1, COX8C, GLRA1, RFX3, NHLRC1, RIPK2, MMAA, BAZ2B, ZNF286A, NCF1, POLR3F, DZANK1, BRMS1L, RNASEH1, PRMT2, CCDC50, SLC44A1, AATF, TENT4B, DUSP22, SMC3, DHTKD1,
TMX1, DHX33, CLTC, AGGF1, UBE2Q1, NFKB1, FAM185A, MRPL44, FBXO5, MSANTD2, GFPT1, TCP1, DNAJC10, EEF2K, ARFGAP3, FOXD4L4, ZNF782, CADM2, NINJ2, DHRS7, MYBL1, ATIC, ARSG, SERP1, EIF2A,
CNDP2, SLC12A2, SEC22C, RUVBL1, EEFSEC, PICALM, GAN, ETV3, TPM1, KLHDC1, BZW1, ABLIM1, ZNF717, SPTLC2, SMG6, POGLUT3, ERRFI1, DSTYK, SLX1B, SLX1A, BOLA2, SLC40A1, C2orf69, TAF1B, SPATA9,
RHOBTB3, PKD2L2, PIGX, LRRC61, HOMER1, CEP19, ANKRD36B, CSNK1G3, TTC39A, SPR, NT5DC1, MATR3, FUT8, TNPO1, RAB3IP, TMSB10, FOXJ3, AFTPH, ZBTB4, TCF12, RAB5IF, NADK, TTC9C, TAF10, MIB1,
CEP295, PPP1R16B, TNFRSF19, IWS1, DNAJC6, BTF3, UBOX5, PDE4A, MFF, FASTKD5, ABCA5, SAXO1, REV3L, PAM, KAAG1, DCDC2, CEP57L1, ACTL6A, TMEM170A, PPP4R3A, ARF6, TUBGCP3, NMI, DOCK7, RUBCN,
SLC4A4, KLHL9, HSPE1-MOB4, HSPE1, HSPD1, STAT1, INO80, COX18, TAF4B, KCNK12, NAA20, FSCN1, NCOA4, PDE6D, ZNF862, TRAM1, PEX2, MOB4, HIF1A, PTPN1, NRL, CREBRF, WAPL, GOT2, ANKRD54,
SLC30A6, MTHFD2L, TXNDC11, RPS19, DCBLD2, RBBP6, HNRNPU, CPQ, ACSL1, TMED2, RPL22, ADAD1, PHTF1, C7orf25, PDE7A, GPR155, PLSCR1, GTF2H2, ERLIN2, TMX3, CCDC102B, ANKRD40, MKLN1, DDHD1, NEDD4,
LSM6, JAK2, ZNF177, PTPRS, TOMM34, SPAG1, PRMT3, FIP1L1, FBXW2, UGGT1, LAMC1, TPTE, PLD3, NR3C1, MAML1, RNF43, MEMO1, ERAP1, PPP1CB, YBX3, RALGAPA1, MIA3, DTNBP1, CEP192, CEP85L,
USPL1, RABEP1, BFSP1, WNT1, LRPPRC, KIAA1586, HIP1, ZFYVE26, WDFY4, PDF, HOPX, CTTN, RFC2, HDAC4, FRG1, MAPK8, FIGLA, SMAP2, SLC35A5, ATG3, USP45, GGA1, TLCD4, SRSF10, SHISA5,
KRTAP4-12, SLX9, CYP4F11, IST1, CDIP1, NEK7, CRBN, AHCYL1, MYO1E, IQGAP2, GTF2IRD2B, PYGB, PELI1, EHBP1L1, TOP2B, SPOP, SHQ1, DSE, ZNF471, RAD52, SHOC2, FBXO30, CYP4V2, C10orf88, BBIP1,
ZNF282, LDAH, EBAG9, XPC, STK31, SLC25A2, SEC31A, LSM3, IL7, FCRLA, RMC1, CUL7, CPE, FAM47E, COCH, NIPAL2, LAMP3, PRDX1, SEC61G, OLA1, ODC1, HM13, CTAGE8, CTAGE4, TRIB1,
SPNS1, NT5C3A, HEMK2, SSBP2, THAP9, TAF5, PSMC3IP, NOTCH2, HESX1, APPL1, SLC39A3, ABCD3, SEPTIN7, KPNB1, POM121C, NFE2L2, SMIM15, NAA50, DDX42, CCDC47, ATP6V1A, NOCT, KIF2C, TK1, PIWIL1,
ADAM10, PAFAH1B2, UBA5, PFDN4, MRPL17, ACAD11, SPECC1, HEATR5B, GPATCH11, FGF2, CERS6, TCP11L1, PTEN, KLLN, HNRNPD, CD302, PKP4, NFAT5, GRM1, AMZ1, TOMM20, SPG11, RNF130, NUDT4B, MAP3K4,
LACC1, CPT2, CCDC122, TRAPPC11, SNAPC3, SCARB1, RWDD4, RPS3A, ZNF596, ADK, RELL1, TMEM260, KDM1A, RICTOR, RDH14, CTAGE9, CASC3, ZNF232, GTF2H2C, TSTD2, NCBP1, GPR68, PLEKHG6, FDFT1, DNAH14,
UPF2, PMVK, NCKAP1, MTMR9, ZNF136, SMAD5, PGAM5, BOLA2B, ARHGEF3, SLC41A2, YJU2B, ATP5MC3, PERP, MRS2, ZNG1E, ATL1, SRSF2, MFSD11, BBS5, TMEM123, TMED7-TICAM2, TMED7, HACD2, DEPTOR, CTXND1,
CATSPERE, SLC39A10, PPA2, C17orf75, HOMEZ, ARIH1, MOV10, HCK, DDX60, BAZ1A, TMEM183BP, ETS2, PET117, KRTAP2-3, KAT14, WDR36, S1PR1, PFKM, KIF2A, GNPNAT1, AGAP4, NDUFS3, MOCS3, MAP3K13, KBTBD4,
DPM1, CD164, GPBP1, CEP350, PPFIBP2, MYL12B, CEP63, ANAPC13, ZKSCAN4, TKFC, SRSF7, LSP1, FBXO34, DDB1, ZNF219, DGKZ, SLC25A52, KIF23, ZDHHC21, WBP1, FOXN2, RC3H2, PAXBP1, GSK3B, FAM174A,
EIF3F, CYB5R2, TBC1D19, PKIG, LRRFIP2, B4GALT7, RPL5, PFN4, INPP1, ZNF33A, TMEM217, TBC1D22B, SLF1, KIAA0825, BRPF1, RSPH3, NF1, DYNLRB2, ACAP2, TBC1D22A, ZNF687, TUBA4A, LRCH3, CHD1, CAMTA1,
SNRPD3, RAB23, GUCD1, EIF4G2, STAM2, PTP4A1, EPB41L2, CHD1L, ATP7B, ASPH, ALG11, WDR41, FAM76B, CEP57, SEC23A, MAPK14, ZNF451, GNAL, ZSCAN5A, TRDMT1, THYN1, POTEJ, IL18R1, ANK1, ACAD8
